lateral cord surface glia
Drosophila melanogaster, FlyBase phenotype annotations (phenotypic class, or the anatomical structure affected)

Genes whose perturbation gives this phenotype (2):
- Nrg (Neuroglian): Nrg<l4> PMID:16213218
- loco (locomotion defects): loco<Δ13> PMID:16213218
